Gene list: regulation of cofactor metabolic process
Species: Homo sapiens
Database: Harmonizome dataset GO Biological Process Annotations 2015
Description: Any process that modulates the frequency, rate or extent of the chemical reactions and pathways involving a cofactor. (Gene Ontology, GO_0051193)
Link: http://amigo.geneontology.org/amigo/term/GO:0051193
Set type: biological process

Genes (16):
- DLD (dihydrolipoamide dehydrogenase)
- DLAT (dihydrolipoamide S-acetyltransferase)
- SNCA (synuclein alpha)
- PDHA1 (pyruvate dehydrogenase E1 subunit alpha 1)
- ME2 (malic enzyme 2)
- PDP1 (pyruvate dehydrogenase phosphatase catalytic subunit 1)
- PDK1 (pyruvate dehydrogenase kinase 1)
- PDHX (pyruvate dehydrogenase complex component X)
- PDPR (pyruvate dehydrogenase phosphatase regulatory subunit)
- PDP2 (pyruvate dehydrogenase phosphatase catalytic subunit 2)
- PDK3 (pyruvate dehydrogenase kinase 3)
- PDHB (pyruvate dehydrogenase E1 subunit beta)
- PGAM1 (phosphoglycerate mutase 1)
- PDK4 (pyruvate dehydrogenase kinase 4)
- ME1 (malic enzyme 1)
- PDK2 (pyruvate dehydrogenase kinase 2)
